microRNA set: FANCA
Species: Homo sapiens
Database: miEAA, NPInter mature

microRNAs (73):
- hsa-miR-29b-1-5p
- hsa-miR-4770
- hsa-miR-675-3p
- hsa-miR-563
- hsa-miR-378b
- hsa-miR-147b-3p
- hsa-miR-362-5p
- hsa-miR-759
- hsa-miR-454-3p
- hsa-miR-185-3p
- hsa-miR-617
- hsa-miR-944
- hsa-miR-548p
- hsa-miR-498-5p
- hsa-miR-920
- hsa-miR-4274
- hsa-miR-514b-3p
- hsa-miR-380-3p
- hsa-miR-503-5p
- hsa-miR-3139
- hsa-miR-758-3p
- hsa-miR-1224-3p
- hsa-miR-4644
- hsa-miR-3138
- hsa-miR-584-5p
- hsa-miR-4300
- hsa-miR-130b-3p
- hsa-miR-2861
- hsa-miR-636
- hsa-miR-508-3p
- hsa-miR-4306
- hsa-miR-580-3p
- hsa-miR-602
- hsa-miR-708-3p
- hsa-miR-611
- hsa-miR-497-3p
- hsa-miR-3116
- hsa-miR-4301
- hsa-miR-422a
- hsa-miR-4257
- hsa-miR-15b-5p
- hsa-miR-765
- hsa-miR-136-3p
- hsa-miR-2054
- hsa-miR-329-3p
- hsa-miR-412-3p
- hsa-miR-4286
- hsa-miR-335-3p
- hsa-miR-3666
- hsa-miR-3131
- hsa-miR-875-3p
- hsa-miR-503-3p
- hsa-miR-424-5p
- hsa-miR-4261
- hsa-miR-130a-3p
- hsa-miR-29b-2-5p
- hsa-miR-1306-3p
- hsa-miR-145-3p
- hsa-miR-513c-5p
- hsa-miR-195-3p
- hsa-miR-129-5p
- hsa-miR-892b
- hsa-miR-301b-3p
- hsa-miR-16-1-3p
- hsa-miR-143-3p
- hsa-miR-568
- hsa-miR-6088
- hsa-miR-186-3p
- hsa-miR-4295
- hsa-miR-1225-3p
- hsa-miR-1226-3p
- hsa-miR-151a-3p
- hsa-miR-301a-3p
